Organism: Homo sapiens
Source: Gene Ontology annotations
Aspect: biological process
Evidence codes: IDA direct assay; IEA electronic annotation; ISS sequence or structural similarity

Genes annotated directly (2):
- COMP: involved in, IDA PMID:32747625; IEA
- SLC39A8 (solute carrier family 39 member 8): acts upstream of, ISS

GO term: cartilage homeostasis
A tissue homeostatic process involved in the maintenance of an internal equilibrium within cartilage, including control of cellular proliferation and death and control of metabolic function.
Identifier: GO:1990079
Parent terms: is a tissue homeostasis
